Organism: Saccharomyces cerevisiae S288C
Source: Saccharomyces Genome Database phenotype annotations

Genes whose perturbation gives this phenotype (1):
- HEM4 (uroporphyrinogen-III synthase HEM4): null, classical genetics, media supplemented with ergosterol and Tween 80, increased uroporphyrin I (33%), pentacarboxyporphyrin (46%) and coporphyrin I (20%) PMID:7597845

Phenotype: chemical compound accumulation: increased (porphyrins)
Parent terms: is a chemical compound accumulation: increased
